Organism: Gallus gallus
Source: Gene Ontology annotations
Aspect: biological process
Evidence codes: IBA biological aspect of ancestor; IEA electronic annotation; ISS sequence or structural similarity

Genes annotated directly (1):
- PM20D1 (peptidase M20 domain containing 1): involved in, IBA; IEA; ISS

Genes annotated directly: involved in, IEA (5):
FAM210A, HNRNPU, S100B, SORL1, ZBTB7B

Further genes annotated to more specific terms (5):
ALPL APPL2 OMA1 SCT TRPV4

GO term: adaptive thermogenesis
The regulated production of heat in response to short term environmental changes, such as stress, diet or reduced temperature.
Identifier: GO:1990845
Parent terms: is a temperature homeostasis
Child terms with annotated genes: diet induced thermogenesis (5); futile creatine cycle (1)
